Relations of Homo sapiens DOCK3 in MSigDB transcription factor motif sets, through Pathway Commons

DOCK3 has its expression controlled by CEBPA; CEBPB; CEBPD; FOXF2; FOXI1; FOXJ1; FOXJ2; FOXQ1; HNF1A; HNF4A; LEF1; STAT1; TCF3; TCF4.